# mitochondrial [2Fe-2S] assembly complex

Organism: Saccharomyces cerevisiae S288C
Source: Gene Ontology annotations
Aspect: cellular component
Evidence codes: IEA electronic annotation; IPI physical interaction

A protein complex capable of forming 2Fe-2S clusters in mitochondria. In humans it consists of ISCU, NFS1, LYRM4, NDUFAB1 and FXN.

Genes annotated directly (1):
- ACP1 (acyl carrier protein): part of, IPI with NFS1, ISU1, ISD11 PMID:27540631; IEA

Identifier: GO:0099128
Synonyms: mitochondrial ISCU complex
Parent terms: is a mitochondrial protein-containing complex; is a L-cysteine desulfurase complex; is a iron-sulfur cluster assembly complex
